# protein maturation

Organism: Pseudomonas aeruginosa PAO1
Source: Gene Ontology annotations
Aspect: biological process
Evidence codes: IBA biological aspect of ancestor; IEA electronic annotation

Any process leading to the attainment of the full functional capacity of a protein.

Genes annotated directly (3):
- lepB (signal peptidase I): involved in, IEA; IBA
- PA1847 (Fe/S biogenesis protein NfuA): involved in, IEA
- PA1303 (signal peptidase): involved in, IEA; IBA

Genes annotated directly: involved in, IBA (6):
- fdhE (formate dehydrogenase subunit epsilon)
- iscA (iron-binding protein IscA)
- PA0665 (iron-sulfur cluster insertion protein ErpA)
- PA2945 (cobalamin biosynthesis protein CobW)
- PA4604 (hypothetical protein)
- PA5532 (pseudo)

Further genes annotated to more specific terms (50):
- grpE (heat shock protein GrpE)
- surA (chaperone SurA)
- pmbA (PmbA protein)
- PA0499 (pili assembly chaperone)
- clpX (ATP-dependent protease ATP-binding subunit ClpX)
- dnaJ (molecular chaperone DnaJ)
- PA5002 (hypothetical protein)
- dsbC (thiol:disulfide interchange protein DsbC)
- PA5132 (hypothetical protein)
- ccmE (cytochrome c-type biogenesis protein CcmE)
- dnaK (molecular chaperone DnaK)
- secB (preprotein translocase subunit SecB)
- cupB4 (chaperone CupB4)
- PA4474 (hypothetical protein)
- clpV1 (secretion protein ClpV1)
- htpG (chaperone protein HtpG)
- groES (co-chaperonin GroES)
- hscB (co-chaperone HscB)
- PA2529 (hypothetical protein)
- PA4651 (pili assembly chaperone)
- dsbB1
- ppiB (peptidyl-prolyl cis-trans isomerase B)
- dsbB2
- dsbG (thiol:disulfide interchange protein DsbG)
- PA3647 (hypothetical protein)
- tig (trigger factor)
- lipH (lipase chaperone)
- hslO
- PA5488 (hypothetical protein)
- PA3262 (FkbP-type peptidyl-prolyl cis-trans isomerase)
- PA4286 (hypothetical protein)
- ppiA (peptidyl-prolyl cis-trans isomerase A)
- ppiD (peptidyl-prolyl cis-trans isomerase D)
- cupC2 (chaperone CupC2)
- groEL (molecular chaperone GroEL)
- PA1068 (heat shock protein)
- lipB (lipoate-protein ligase B)
- PA4558 (FkbP-type peptidyl-prolyl cis-trans isomerase)
- PA2884 (hypothetical protein)
- fklB (peptidyl-prolyl cis-trans isomerase FklB)
- lipA (lactonizing lipase)
- cupB2 (chaperone CupB2)
- clpB (chaperone protein ClpB)
- hscA (chaperone protein HscA)
- slyD (peptidyl-prolyl cis-trans isomerase SlyD)
- PA5254 (FkbP-type peptidyl-prolyl cis-trans isomerase)
- cupA2 (chaperone CupA2)
- ureE (urease accessory protein UreE)
- cupA5 (chaperone CupA5)
- PA3958 (hypothetical protein)

Identifier: GO:0051604
Parent terms: is a protein metabolic process; part of gene expression
Child terms with annotated genes: protein folding (38); protein lipoylation (3); protein processing (3); protein-tetrapyrrole linkage (1); CAAX-box protein maturation (2); GPI anchored protein biosynthesis (3)
